SNAI3 (snail family transcriptional repressor 3)
Homo sapiens, ChEA3 tissue library, adipose

Content: genes co-expressed with the factor in samples of this tissue

Co-expressed genes (300):
FAM86C2P AC006116.27 AC004158.1 PPP1R26P4 MRPS21P1 RP11-325P15.1 THAP12P2 RP11-424C20.2 GDPD1 UBQLNL XK FSD1 MTATP6P2 DCDC2 VSIG2 TIGD2 NAA80 RP11-315D16.2 PARD6G SLC67A1-AS XKR8 UBIAD1 CABP4 PCDHGB2 TUBD1
RP5-877J2.1 TMEM213 LAGE3 OAZ3 DNAL4 PIGM STUM HPSE LA16C-431H6.6 CRPPA SLC38A6 METTL6 FOXF2 LNX2 CH17-64J14.4 FBXW11 CTD-2265D6.2 GPBAR1 ZSCAN2 MRPL48 KDM4A DOK5 PLPPR2 WDR76 CSTF1
LYSMD3 SRBD1 COG2 ZNF641 DUSP11 RP11-488C13.1 POGLUT1 NRF1 CARD19 DELEC1 HRK PDGFC PATZ1 DHODH INAFM1 FAUP1 ABCA13 CTC-281F24.3 ZSCAN29 AKAP19 THAP3 NOM1 PEX13 RCHY1 PIGA
STAG3L2 ZNF510 CTD-3088G3.8 ZNF428 RP11-449H3.3 GALNS H2BC26 ABHD5 WDR18 NOP10 SLC24A1 RCCD1 ATF1 RP11-705C15.2 TNNT1 NPTXR SETP5 ARHGAP10 GTF3C2 CCDC127 TBC1D22A B3GNT2 COQ4 BACH2 CEP85L
RNF123 TSTD2 GOLGA2P5 REC8 ITGA8 ACHE BCKDHA CH17-385C13.2 ZFP91-CNTF PPIP5K1 ZNF43 XPO6 AMFR HEXIM1 DHX33 H3C15 H3C14 NCF1 VENTX MMRN1 H2BC6 COQ10B PLEKHG1 NFE2L3 GGH
ZNF528 ZC3H12A TMED4 MTERF4 METTL8 NEU1 ZNF778 CASK CMTM6 Z97634.3 STOX2 TJAP1 XAB2 KIF2A HDAC4 TMEM154 RHOG GTF2IRD2 GDF7 NOL9 SCLY CUL9 NSMAF SNCA RAB11A
ARFIP1 GPD2 NUBP2 MIDEAS NCBP1 FITM2 NXPE3 PXK STMP1 SLC43A2 FEM1A SUOX TSHZ1 ZCCHC2 ZNF75A RNF6 CEP104 ERBIN TIMMDC1 EGFLAM RBM38 BTD ZKSCAN1 UBXN11 NKAP
MFN1 SLC35E1 SIRT1 ZNF277 MCMBP ATP6V1B2 PCNX3 ZC3HAV1 VGLL4 RPS26 SYT17 SEMA3F RBM33 CEBPB SLC8B1 GBA2 SIK3 PARP12 ADCY9 PITRM1 LDB1 PPP1CA TBC1D10B LARP4 PLCXD1
NDUFAB1 METTL17 TRIP6 PAPSS1 H4C5 H2BC21 ADHFE1 NOCT LMOD3 SCYL2 DOP1A WASHC5 IPO8 ATG2A RB1 SLC11A1 STAMBPL1 NDUFV3 CD302 ACOT11 UBE4B SGSM2 WDR48 H2AC19 BIN2
ZNF322 DNAJC15 GNL3 MRE11 BRD3 C1QTNF7 HIPK1 CNOT1 DDX39B ETV6 TRIM13 FAM177A1 CDC42 HILPDA FLCN NECAB1 SCAF8 TPSAB1 NYNRIN CDKAL1 PREX1 GNPTAB SENP5 TNFRSF10D ZBED1
SPTLC3 UBE3C DENND10 H2BC8 FCGR3B MAF RAB29 PLTP ACADL WDR33 PTPN23 RPL17 GNG5 SBF1 MICAL1 ZFHX3 RNF149 ARID2 CAPRIN2 MARK3 TENT5C POFUT1 NOP56 ATP6V1A H1-4
RRM2 ZFYVE16 LPAR4 GTF2IP1 EXOC1 GHITM MAX AIG1 ADAP2 TUFM RPRD2 METTL2B RPL35AP15 USP24 NSD2 KMT2B NDUFS5P3 LLPH ALPL RP11-511I11.2 VN1R69P PLXNB1 RBM23 NABP1 H3C8
